Compounds and their targets, DGIdb
Organism: Homo sapiens

GNF-PF-4322: GAA (DTC)
DNDI1417470: GAA (DTC)
4-METHYLUMBELLIFERYL ACETATE: GAA (DTC)
CASTANOSPERMINE: GAA (DTC); GBA1 (DTC)
5-HYDROXYINDOLE: GAA (DTC); GMNN (DTC)
HYDROXYTYROSOL: GAA (DTC); KDM4A (DTC)
NODAKENIN: GAA (DTC); L3MBTL1 (DTC)
IMINOSTILBENE: GAA (DTC); RACGAP1 (DTC)
LYSOSOMAL ALPHA-GLUCOSIDASE: GAA (PharmGKB); MGAM (TTD); M6PR (TTD)
REVEGLUCOSIDASE ALFA: GAA (TTD)
AVALGLUCOSIDASE ALFA: GAA (TTD)
DUVOGLUSTAT: GAA (inhibitor; DTC, GuideToPharmacology, TTD, TdgClinicalTrial); GLA (TTD); MGAM (TTD)
DUVOGLUSTAT HYDROCHLORIDE: GAA (modulator; ChEMBL)
R-BACLOFEN: GABBR1 (TdgClinicalTrial); GABBR2 (TdgClinicalTrial)
GAMMA HYDROXYBUTYRIC ACID: GABBR1 (TdgClinicalTrial); GABBR2 (TdgClinicalTrial); SLC52A2 (TdgClinicalTrial)
CALCIUM OXYBATE: GABBR1 (agonist; ChEMBL); GABBR2 (agonist; ChEMBL)
POTASSIUM OXYBATE: GABBR1 (agonist; ChEMBL); GABBR2 (agonist; ChEMBL)
MAGNESIUM OXYBATE: GABBR1 (agonist; ChEMBL); GABBR2 (agonist; ChEMBL)
LESOGABERAN: GABBR1 (agonist; ChEMBL, GuideToPharmacology, TdgClinicalTrial); GABBR2 (agonist; ChEMBL, TdgClinicalTrial)
CGP 47656: GABBR1 (agonist; GuideToPharmacology)
SGS-742: GABBR1 (inhibitor; ChEMBL); GABBR2 (inhibitor; ChEMBL)
ABT-RTA-408: GABPA (TTD)
4-(2-cyclohexylethoxy) aniline derivative 1: GABPA (TTD)
4-(2-cyclohexylethoxy) aniline derivative 4: GABPA (TTD)
Benzo[d]oxazole derivative 2: GABPA (TTD)
Benzo[d]oxazole derivative 3: GABPA (TTD)
PMID28454500-Compound-3: GABPA (TTD)
PMID28454500-Compound-37: GABPA (TTD)
PMID28454500-Compound-40: GABPA (TTD)
PMID28454500-Compound-41: GABPA (TTD)
PMID28454500-Compound-57: GABPA (TTD)
PMID28454500-Compound-58: GABPA (TTD)
PMID28454500-Compound-8: GABPA (TTD)
Pyrazino[2,1-a]isoquinolin derivative 1: GABPA (TTD)
Pyrazino[2,1-a]isoquinolin derivative 3: GABPA (TTD)
Pyridyl compound 1: GABPA (TTD)
Thiazole derivative 2: GABPA (TTD)
1-phenyl-1,3,4-triazole derivative 2: GABPA (TTD)
3-phenyl propanoic derivative 3: GABPA (TTD)
Benzamide derivative 5: GABPA (TTD)
